Organism: Homo sapiens
Source: Harmonizome dataset HMDB Metabolites of Enzymes
Set type: metabolite
Association: protein-metabolite associations by manual literature curation
Measurement: association by literature curation

Genes (34):
- PNLIP (pancreatic lipase)
- MOGAT3 (monoacylglycerol O-acyltransferase 3)
- P4HB (prolyl 4-hydroxylase subunit beta)
- LIPF (lipase F, gastric type)
- DGAT2 (diacylglycerol O-acyltransferase 2)
- MTTP (microsomal triglyceride transfer protein)
- PNLIPRP1 (pancreatic lipase related protein 1)
- APOA4 (apolipoprotein A4)
- APOE (apolipoprotein E)
- PNLIPRP2 (pancreatic lipase related protein 2 (gene/pseudogene))
- LIPE (lipase E, hormone sensitive type)
- MGLL (monoglyceride lipase)
- PNPLA3 (patatin like domain 3, 1-acylglycerol-3-phosphate O-acyltransferase)
- LPL (lipoprotein lipase)
- LIPA (lipase A, lysosomal acid type)
- APOC3 (apolipoprotein C3)
- APOA5 (apolipoprotein A5)
- APOB (apolipoprotein B)
- CES1 (carboxylesterase 1)
- LIPC (lipase C, hepatic type)
- MOGAT2 (monoacylglycerol O-acyltransferase 2)
- CETP (cholesteryl ester transfer protein)
- PNPLA4 (patatin like domain 4, phospholipase and triacylglycerol lipase)
- LIPG (lipase G, endothelial type)
- APOA1 (apolipoprotein A1)
- SLC27A1 (solute carrier family 27 member 1)
- CPT1A (carnitine palmitoyltransferase 1A)
- PLB1 (phospholipase B1)
- CEL (carboxyl ester lipase)
- CPT2 (carnitine palmitoyltransferase 2)
- DGAT1 (diacylglycerol O-acyltransferase 1)
- MOGAT1 (monoacylglycerol O-acyltransferase 1)
- CPT1B (carnitine palmitoyltransferase 1B)
- CD36 (CD36 molecule (CD36 blood group))

Set: TG(20:2n6/20:4(8Z,11Z,14Z,17Z)/22:5(4Z,7Z,10Z,13Z,16Z))
Link: http://www.hmdb.ca/metabolites/HMDB53594
